# GO0032964 collagen biosynthetic process

Organism: Rattus norvegicus
Source: miEAA, miRWalk GO mature

microRNAs (2):
- rno-miR-133a-3p
- rno-miR-29b-3p
